histone H4K8 acetyltransferase activity
Nakaseomyces glabratus CBS 138, Gene Ontology annotations

Catalysis of the reaction: acetyl-CoA + histone H4 L-lysine (position 8) = CoA + histone H4 N6-acetyl-L-lysine (position 8).

Identifier: GO:0043996
Synonyms: histone acetylase activity (H4-K8 specific); histone acetyltransferase activity (H4-K8 specific); histone lysine N-acetyltransferase activity (H4-K8 specific)
Parent terms: is a histone H4 acetyltransferase activity
Aspect: molecular function
Evidence codes: IEA electronic annotation

Genes annotated directly (1):
- CAGL0L09042g: enables, IEA
